Relations of Homo sapiens RDH8 in MSigDB transcription factor motif sets, through Pathway Commons

RDH8 has its expression controlled by LEF1; MAZ.